Organism: Mus musculus
Source: miEAA, miRTarBase mature

microRNAs (10):
- mmu-miR-340-5p
- mmu-miR-3101-5p
- mmu-let-7b-5p
- mmu-miR-217-5p
- mmu-miR-200b-3p
- mmu-miR-5101
- mmu-miR-429-3p
- mmu-miR-129-5p
- mmu-miR-683
- mmu-miR-200c-3p

microRNA set: Mtf2
